Set: Underexpressed with caloric restriction
Species: Mus musculus
Database: GenDR

Genes (73):
2900086B20Rik, Acly, Actg1, Airn, Alas2, Aqp8, Bmal1, C4bp, C9, Ca3, Cdc42ep2, Cldn1, Col15a1, Col3a1, Comt, Cstpp1, Cxcl9, Cyp2f2, Cyp2j5, Ddi2, Dhcr7, Dnase1l2, Dpp9, Es31, Extl1,
Fabp5, G0s2, G6pdx, Gck, Ghr, Gm13768, Gm7450, Gtf2ird1, Hipk2, Hsd3b2, Hspa5, Hspb7, Ifi27l2a, Ifih1, Inhbe, Insig1, Irf7, Irgm1, Knl1, Litaf, LOC100045005, LOC100048733, LOC677259, Lppos, Ly6e,
Mmp15, Mup4, Nr1d1, Nrep, Ntn3, Pdia3, Phf19, Phlda1, Psmb8, Ptprj, R3hdm2, Sc5d, Scly, Scrt1, Serpinh1, Slc10a2, Slc6a6, Srebf1, Stac3, Tmem132d, Tnfsf10, Ttll12, Zfp64
